# endoplasmic reticulum tubular network membrane

Organism: Homo sapiens
Source: Gene Ontology annotations
Aspect: cellular component
Evidence codes: IDA direct assay; IEA electronic annotation

The membrane of the endoplasmic reticulum tubular network.

Genes annotated directly (5):
- ATL2 (atlastin GTPase 2): is active in, IDA PMID:22065636; IDA PMID:27619977 | located in, IEA
- LNPK (lunapark, ER junction formation factor): located in, IDA PMID:24223779; IDA PMID:25404289; IDA PMID:25548161; IDA PMID:27619977
- ATL3 (atlastin GTPase 3): is active in, IDA PMID:27619977; IDA PMID:37102997 | located in, IDA PMID:25548161; IEA
- ATL1 (atlastin GTPase 1): is active in, IDA PMID:27619977 | located in, IEA
- RTN4 (reticulon 4): located in, IDA PMID:27619977

Identifier: GO:0098826
Parent terms: is a endoplasmic reticulum membrane; part of endoplasmic reticulum tubular network
